Gene set: positive regulation of transcription by RNA polymerase II
Species: Homo sapiens
Database: Harmonizome dataset GO Biological Process Annotations 2023
Description: Any process that activates or increases the frequency, rate or extent of transcription from an RNA polymerase II promoter. (Gene Ontology, GO_0045944)
Link: http://amigo.geneontology.org/amigo/term/GO_0045944
Set type: biological process
Association: gene-biological process associations from curated gene annotations
Measurement: association by literature curation

Genes (939):
SLC9A1 NFYC TAF6 ATAD2B VEGFA PPRC1 ESR1 HOXC11 ZNF304 CAPRIN2 NFKBIA TCF21 BMPR2 PIK3R1 PRDM15 HIPK2 MLXIPL PHF8 EIF5A ITGA6 NFATC2IP EPAS1 ZBTB49 HMGA1 ATF5
ETV1 RPS6KA4 FOXC2 E2F7 RBM14 SOX4 MYOD1 BORCS8-MEF2B OXSR1 NEUROD6 PEX2 NFE2L2 ELK3 DHX36 ZFHX3 ZNF143 POU1F1 ATAD2 NKX2-1 POU2F2 BMP6 NCOA3 SEM1 DAB2IP NKX2-8
IRF9 ZBED3 ZNF750 RXRB POMC NFAT5 LHX4 ONECUT2 TFCP2 ZFX BRD4 INO80 REL AHI1 SMARCB1 HOXD4 CDK12 CSRNP1 HELZ2 SKI LRP5 SOX15 PROX1 LPIN1 HSF2
BRCA1 SIN3A TFAP2A AKR1B1 EAPP TP63 GTF2A2 RELA ISL2 PPP1R12A TCERG1 TFE3 FHOD1 MEF2C HDAC2 BHLHE22 LHX3 ATF7 KLF10 NFKB2 FOXR1 AUTS2 NCBP1 NR3C1 ELF4
RNF10 FOXA1 TOX2 KLF4 ASCL2 SP7 ZNF76 ATF2 OLIG3 DDX3X MEIS1 MYBL2 STAT6 ANXA2 ETS1 TMPRSS6 DCAF6 IRF7 SS18 CCDC62 SOX1 HMGB2 TFEB ZSCAN21 MAX
GALR1 SSBP4 TCF4 APBB1 TCF15 TAF10 KAT2B MYC FGF2 ATMIN WASL PAX2 GLMP EDN1 FOXJ1 PAX6 LMO1 HOXA1 CCNC EGR1 RBPJ LEF1 YY1 MOSPD1 SOX3
SCX NCOA7 HIF1A SETD4 DUX4L1 MED10 SQSTM1 CREBZF POU4F3 SOX8 MED15 NFATC3 TAF4B PF4 POU2F1 H2AZ1 RNF4 PLSCR1 E2F2 ASXL1 MEN1 PRKD1 ERCC6 MED18 EAF2
UHRF1 UTF1 MED13 MED19 IER5 CEBPB WAS LMX1B PPP3CA MEIS3P1 TAL1 HOXB3 RNF20 BTBD18 HOXD13 LDB1 BARX2 GALR3 LMX1A TLR4 S100A10 DLX5 MYF6 RXRG DEK
CREB1 HCLS1 IRF2 USF2 SOX17 RGMA STAT4 NPAS4 EFCAB7 ATOH8 ZNF410 CNBP HDAC3 GLIS1 BMAL1 LMO7 ZNF24 USF1 RPS6KA5 FOXI1 DHX9 SMARCA4 TFDP2 SETD3 ASXL2
MED6 HEY2 RREB1 HOXA7 MEF2D HOXC10 GATA2 PAXIP1 TMF1 E2F1 ACTR3 PCBP1 TET3 LDB2 ESRRA HEYL PTH CDC5L ABL1 KDM1B TFAP2C NR4A3 PSG1 ETS2 ABHD14B
CEBPA FOXO1 MMP12 ARHGEF2 IFNB1 UBA2 TGFB1 HDAC5 HEY1 BCL9 ATF3 FOS NFYB LMO2 THRB AGO2 BEX1 SMARCA2 KLF5 MED27 TRERF1 FIZ1 HAND1 BCAS3 ADIRF
RUVBL2 NEUROG2 CDX4 PWWP2A CCNT2 IRX3 HDAC4 IL26 ACVR2A GATA1 NEUROD4 HYAL2 NCK1 CALCOCO1 DBP MED30 MYDGF WNT8A STXBP2 CSRNP2 EHF ARF4 AIRE SHH EGFR
CREB3L3 PAX8 HSF1 MAFF PSMC3 SFPQ NKRF RPS6KA3 LILRB1 PBX2P1 NCOA2 IGF2 TP53BP1 NFIC ACTR2 XRCC6 CITED2 WNT5A NHLH2 PELP1 SOX11 INSL3 CYP27B1 RPRD1B RFX5
SUPT4H1 MICAL2 ZMIZ1 PLAG1 NR5A1 NKX2-5 SLC11A1 EGR4 SSBP2 SALL2 CRTC3 LARP7 NR4A1 TBL1XR1 FOXJ3 FOXM1 NR1I2 ZIC3 CASZ1 HOXB2 CSRP3 XBP1 ZMIZ2 MEIS2 MED17
IER2 HOXD3 ZFPM1 DUX5 DLX1 MDC1 SRF NR2C2 NANOG SFRP2 YBX1 GARS1 SERPINF2 WBP2 NR1D1 ELL2 TCF20 CDK9 ZNF175 NKX2-6 SATB2 RNASEL BHLHA15 TNFRSF1A ALX1
ESRRB MED7 PPARG NEUROG1 PAGR1 TBX5 CEBPG DAB2 TBK1 TBXT ELF1 IRF5 ELL RFX4 ZNHIT1 LITAF SS18L1 USP16 RARB AKIRIN2 PIK3R2 RARG AGO1 PRKDC ZBTB17
NOTCH4 PPP3R1 NAMPT MC1R NLRP3 WWOX GTF2F2 VEZF1 HOXB1 IKBKB TAF5 PEG3 IL33 ZNF639 MED12 PER1 CCNT1 FOXD3 NCOA1 PIN1 LEO1 HTATIP2 DOT1L CHP2 YY2
BMP4 MED16 CREB3L4 MACC1 ITGB1BP1 TNKS PRPF6 GRHL1 CHD8 ATF6B BCL2L12 NOTCH1 RORB KLF6 MAML3 FADD ZNF609 KANSL3 NRL POU4F1 GREM1 SNW1 NHLH1 PTMS PRDM5
MESP1 MED28 PRKN POU2AF1 GTF2A1 MED29 PRDM2 IFI16 SOX2 TAF4 IL18 JUN CRX TLR3 RIPK2 ONECUT1 KMT2C TRIAP1 HINFP MED26 IL11 MYB NR4A2 DVL2 ASCL3
MRTFA NUFIP1 FUBP3 PKD1 KAT5 TAF3 AKAP8L FOXN4 NUCKS1 SENP1 NME2 DDX17 POU4F2 RPS6KA1 AKIRIN1 TEAD1 HGF PPARGC1B ACVR1 TBP SMAD2 BRD8 FOXO3 IL4I1 CGA
MAP2K5 ATF1 OGT RAX2 AGRN APBB2 ZBTB18 FOXA3 SBNO2 HAX1 CSRNP3 BMPR1B MYOCD GALR2 CHD6 TBX3 GATA3 OLIG2 ETV5 MAPK7 MED1 SPAG8 PTMA HNF4G NPAT
MUC1 CREBRF TNFSF11 NKX6-3 NFIB WNT2 ATRX ZNF711 HOXB4 SKAP1 GLI2 ATOH7 TOX3 CTR9 ELK4 PWWP2B CTNNB1 WNT3A CAMK1 KLF15 EOMES PRDM4 IRF2BPL SMAD9 JAG1
TAF1 FOXH1 STING1 DCN SOX12 IL17A SOX9 MEF2A BAZ1B CYTL1 STAT1 STAT5A ANKRD23 FOXO4 GRIN1 OSM EPCAM TLR2 HAND2 ATOH1 PRKRA FOXF2 TGFB3 TAF9 MED8
GRHL3 TFEC DLL1 ARNT2 PFKM E2F3 CX3CL1 BMPR1A NCK2 BCL11B HLTF NKX3-1 UBP1 GABPB1 NCOA6 THRAP3 HMGA2 NR1H2 ETV4 CCNA2 CSF3 FOXJ2 PLAGL1 GDF2 ELF3
CD40 TAF2 POU5F1 ELK1 BHLHE23 SUPT5H SUPT6H PLA2G1B PBX1 SPIB ATF6 TAF11 ZGLP1 NKX6-1 NLRC5 INHBA TRAF6 TXK RBMX BMAL2 RHOQ PPARD KMT2D GATA4 KAT2A
E4F1 KLF7 ENG IRF4 LPIN3 SSBP3 RUNX1 THRA NOD2 GTF2F1 LMO3 CEBPE SIRT2 MYBL1 GRHL2 FSTL3 PAXBP1 NEUROD1 GLYR1 PCGF5 RTRAF USF3 MYOG MED23 CKAP2
TP73 TLX2 NR5A2 MKRN2 PAX3 HCFC1 OTX1 MLLT10 HNRNPU FGF1 BCLAF1 BMP5 ZNF746 PTOV1 MED20 BCL9L ZFY FOXK2 DDIT3 PPARGC1A EP300 ZNF593 MEIS3P2 NFKB1 IKBKG
ISL1 SREBF1 HIVEP1 BPTF NR1D2 IRF1 APEX1 ZNF263 FOXA2 HJV CD81 NR1H3 HOXD8 MYBBP1A EBF4 ADCYAP1 STAT2 PPP3CB PHIP FOXC1 HOXC4 HRAS ASXL3 TAF7 NFYA
TNIP1 GLI1 MED11 RNF40 STAT5B ZBED4 ELL3 MYSM1 GLI3 MZF1 AZF1 TCF7L2 SMAD5 AHR HOXA10 MCRS1 ZC3H12A ZEB2 LRP6 MET IGF1 CHCHD2P9 JUNB RIGI PID1
HHEX NRIP1 ATM TNF PPARA SMAD4 F2RL1 TP53 SMAD3 SRY TCEA1 NR2F1 AKNA DVL1 NR2F2 ESRRG CREB3 E2F4 SOX14 POU2F3 OTX2 NCBP2 TCF3 TLR9 MRTFB
EPC1 TBX1 MAVS GDNF NEUROD2 CRLF3 FOXF1 MIXL1 MED9 IL4 CIITA JMJD6 AATF ARNT IRF8 ZBTB38 RRP1B NFE4 GATA5 SIX1 YAP1 PARK7 TBL1X NPM1 NR1I3
ZFPM2 FOXP3 HMGB1 CRTC1 CTBP2 SHOX GABPA UBE2E1 DDX21 TFR2 HES1 PHOX2B NFIA PITX2 HDAC1 MAPK3 CDX1 PRDM10 RARA CITED1 KDM6B ARRB1 TNIP2 PHOX2A ZBED1
JUP WT1 TAF12 SPI1 RELB FLCN CAMTA2 CHCHD2 RORA LPIN2 ACVRL1 BCL3 IRF6 MCIDAS TBX21 MEOX2 ABRA PDX1 GATA6 TET1 SF3B1 CRTC2 APP SP6 RUNX2
RGCC PKD2 DR1 IRF3 NR2E3 OSR2 CHUK ZMYND8 IL6 CDX2 METTL23 MITF CCNK LGALS13 MLIP HOXA5 MED31 TWIST1 MLX TAF8 PRRX1 BCLAF3 MED12L LIF VENTX
CDH13 DMRT1 CREBBP MEPCE PRKD2 SMARCA5 ST18 DDRGK1 HOXB7 WWTR1 ZNF395 RXRA SMARCA1 TET2 HNF1A MIR9-1HG FSHB OLIG1 MELTF COPS5 KMT2A MED22 DVL3 PGR SIRT1
GPER1 ERG EGR2 NEUROG3 WNT7A KDM1A BMP2 TCF12 PTPRN THAP3 ASCL1 CDC73 TFDP1 NFIX NR1H4 SALL1 RFXAP MAML1 GLIS2 SOX30 POU3F2 NFATC1 CDK13 KLF2 RFX3
FOSL2 FGFR2 NOS1 SETX NFE2L1 GLIS3 GAL GSX1 MED4 HNF4A SETSIP STAT3 PARP1 GPS2 CDK7 ATF4 GTF2I JUND MYCN SREBF2 FOXD2 ZNF300 TFAP2B MED14 MED21
DUX4L9 GCM1 CXCL10 RFX6 MLXIP HNF1B E2F8 CTCFL SOX18 FZD5 RFXANK ZNF268 RIPK1 TAF13
